oncostatin-M receptor binding
Bos taurus, Gene Ontology annotations

Binding to an oncostatin-M receptor.

Identifier: GO:0005147
Parent terms: is a cytokine receptor binding
Aspect: molecular function
Evidence codes: IEA electronic annotation

Genes annotated directly (1):
- OSM (oncostatin M): enables, IEA
